GOBP_NEUROEPITHELIAL_CELL_DIFFERENTIATION
Mus musculus, MSigDB 2026.2.Mm, GO biological process

neuroepithelial cell differentiation

Exact source: GO:0060563

Members (39):
Abl1, Abl2, Afdn, Arx, Ascl1, B9d1, Bccip, Bmp2, Bmp4, Cdh2, Cebpb, Ctnnb1, Dlx3, Dspp, Emx1, Fam20c, Fgf2, Fgf8, Hes1, Ift80, Insm1, Ipo7, Kdm2a, Lef1, Mir875,
Msx1, Nfe2l1, Nodal, Pax4, Rfx6, Rptor, Serpine1, Smad2, Sox11, Sox4, Tgfb1, Tmem231, Wnt11, Wnt4
